Phenotype: alternative mRNA splicing, via spliceosome
Species: Danio rerio
Database: ZFIN single-gene phenotypes, by affected structure or process
Description: The process of generating multiple mRNA molecules from a given set of exons by differential use of exons from the primary transcript(s) to form multiple mature mRNAs that vary in their exon composition.
Identifier: GO:0000380
Synonyms: alternative nuclear mRNA splicing, via spliceosome
Parent terms: is a mRNA splicing, via spliceosome
Aspect: biological process

Genes whose perturbation gives this phenotype (4):
- snrpc (small nuclear ribonucleoprotein polypeptide C): (process quality) snrpc<hi1371Tg/hi1371Tg> ZDB-PUB-110511-10
- dhx15 (DEAH-box helicase 15): (increased process quality) dhx15<hg92/hg92> ZDB-PUB-191108-19; (increased process quality) dhx15<hg93/hg93> ZDB-PUB-191108-19
- bcas2 (BCAS2 pre-mRNA processing factor): (increased occurrence) bcas2<hzu11/hzu11> (AB) ZDB-PUB-181130-2
- tp53 (tumor protein p53): (increased occurrence) tp53<zdf1/zdf1> (AB) ZDB-PUB-181130-2
